# benign familial infantile seizures 3

Organism: Drosophila melanogaster
Source: Alliance of Genome Resources disease annotations
Evidence codes: IEA electronic annotation

A benign familial infantile epilepsy that is characterized by afebrile partial complex or generalized tonic-clonic seizures occurring between 3 and 12 months of age with a good response to medication and no neurologic sequelae and that has material basis in mutations in the SCN2A gene on chromosome 2q24.

Associated genes (1):
- para (paralytic): implicated via orthology, IEA based on SCN2A (Hsa)

Identifier: DOID:0081116
Synonyms: benign familial infantile convulsions 3; benign familial neonatal convulsions 3; benign familial neonatal-infantile seizures; benign neonatal epilepsy, 3; BFIC3; BFIS3
Parent terms: is a autosomal dominant disease; is a benign familial infantile epilepsy
